Organism: Homo sapiens
Source: DisGeNET, all sources
Class: Congenital Abnormality

Score 0.3 or more (17):
- GRM6 (glutamate metabotropic receptor 6)
- TRPM1 (transient receptor potential cation channel subfamily M member 1)
- RHO (rhodopsin)
- GNAT1 (G protein subunit alpha transducin 1)
- PDE6B (phosphodiesterase 6B)
- SLC24A1 (solute carrier family 24 member 1)
- LRIT3 (leucine rich repeat, Ig-like and transmembrane domains 3)
- GPR179 (G protein-coupled receptor 179)
- SAG (S-antigen visual arrestin)
- CACNA1F (calcium voltage-gated channel subunit alpha1 F)
- NYX (nyctalopin)
- CABP4 (calcium binding protein 4)
- GNB3 (G protein subunit beta 3)
- CACNA2D4 (calcium voltage-gated channel auxiliary subunit alpha2delta 4)
- GRK1 (G protein-coupled receptor kinase 1)
- RDH5 (retinol dehydrogenase 5)
- RBP4 (retinol binding protein 4)

Score 0.1 to 0.3 (6):
ABCA4, FGFR2, RBP3, RPGR, USH2A, TRAPPC9

Score below 0.1, mostly text-mined (9):
ERG GRK7 BBS1 GNAZ GPR34 GUCY2D RPE65 USP11 SOCS2

Disease: Night blindness, congenital stationary
UMLS: C0339535
